GO term: carnosine N-methyltransferase activity
Species: Mus musculus
Database: Gene Ontology annotations
Description: Catalysis of the reaction: S-adenosyl-L-methionine + carnosine = S-adenosyl-L-homocysteine + anserine + H+.
Identifier: GO:0030735
Parent terms: is a S-adenosylmethionine-dependent methyltransferase activity
Aspect: molecular function
Evidence codes: IBA biological aspect of ancestor; IEA electronic annotation; ISO sequence orthology; ISS sequence or structural similarity

Genes annotated directly (1):
- Carnmt1 (carnosine N-methyltransferase 1): enables, IEA; ISS; IBA; ISO
